Transcription factor: Paf1 (Paf1, RNA polymerase II complex component)
Species: Mus musculus
Database: TransmiR v3, ChIP-seq

Level 1: binding at a predicted promoter (8):
- mmu-mir-6236
- mmu-mir-6899
- mmu-mir-101c
- mmu-mir-692-3
- mmu-mir-1894
- mmu-mir-5119
- mmu-mir-12191
- mmu-mir-1938

Level 2: binding at a promoter supported by high-throughput data (7):
mmu-mir-6952, mmu-mir-6418, mmu-mir-6936, mmu-mir-7650, mmu-mir-1947, mmu-mir-7070, mmu-mir-7029
